Compounds and their targets, Probes & Drugs
Organism: Homo sapiens

IRAK-1/4 Inhibitor I: IRAK1 (inhibitor; biochemical pActivity 6.52); IRAK4 (inhibitor; biochemical pActivity 6.7); MTOR (cellular pActivity 4.73)
JH-X-119-01: IRAK1 (inhibitor; biochemical pActivity 8.05); MAP3K19 (biochemical pActivity 7.24)
PD155769: IRAK3 (cellular pActivity 7.29)
PD155763: IRAK3 (cellular pActivity 7.3)
PD155761: IRAK3 (cellular pActivity 7.48)
PD155767: IRAK3 (cellular pActivity 7.48)
PD155757: IRAK3 (cellular pActivity 7.6)
PD155759: IRAK3 (cellular pActivity 7.62)
PD155745: IRAK3 (cellular pActivity 7.66)
PD155747: IRAK3 (cellular pActivity 7.68)
PD155771: IRAK3 (cellular pActivity 7.68)
PD155755: IRAK3 (cellular pActivity 7.72)
PD155753: IRAK3 (cellular pActivity 7.82)
PD155743: IRAK3 (cellular pActivity 7.89)
PD155751: IRAK3 (cellular pActivity 8.23)
zomiradomide: IRAK4 (binding agent)
PD141873: IRAK4 (biochemical pActivity 10.0; cellular pActivity 10.0)
PD141867: IRAK4 (biochemical pActivity 10.66; cellular pActivity 10.7)
PD186724: IRAK4 (biochemical pActivity 4.87)
PD243262: IRAK4 (biochemical pActivity 4.92)
PD241961: IRAK4 (biochemical pActivity 5.05)
PD242564: IRAK4 (biochemical pActivity 5.11)
PD155765: IRAK4 (biochemical pActivity 5.11); IRAK3 (cellular pActivity 7.47)
PD242222: IRAK4 (biochemical pActivity 5.13)
PD241963: IRAK4 (biochemical pActivity 5.14)
PD242001: IRAK4 (biochemical pActivity 5.23)
PD243091: IRAK4 (biochemical pActivity 5.28)
PD155749: IRAK4 (biochemical pActivity 5.31); IRAK3 (cellular pActivity 8.0)
PD241943: IRAK4 (biochemical pActivity 5.32)
IRAK4 modulator-1: IRAK4 (biochemical pActivity 5.33)
PD242180: IRAK4 (biochemical pActivity 5.38)
PD242059: IRAK4 (biochemical pActivity 5.42)
PD241957: IRAK4 (biochemical pActivity 5.43)
PD242146: IRAK4 (biochemical pActivity 5.49)
PD218912: IRAK4 (biochemical pActivity 5.52)
PD155741: IRAK4 (biochemical pActivity 5.58); IRAK3 (cellular pActivity 7.68)
PD217636: IRAK4 (biochemical pActivity 5.62)
PD242081: IRAK4 (biochemical pActivity 5.67)
PD218574: IRAK4 (biochemical pActivity 5.7)
PD242556: IRAK4 (biochemical pActivity 5.72)
